SIT1 (Homo sapiens): relations recorded in curated interaction databases

SIT1 interacts with APOL2 (IntAct/BioGRID) [PMID 32296183]; BMP10 (IntAct/BioGRID) [PMID 32296183]; CLRN2 (IntAct/BioGRID) [PMID 32296183]; CSK (HPRD) [PMID 11433379]; CTBP2 (BioGRID) [PMID 30585266]; FYN (BioGRID/HPRD) [PMID 10209036]; GRB2 (HPRD) [PMID 11433379]; ITM2A (IntAct/BioGRID) [PMID 32296183]; LCK (BioGRID/HPRD) [PMID 10209036]; MALL (IntAct/BioGRID) [PMID 32296183]; PLN (IntAct/BioGRID) [PMID 32296183]; PTPN11 (IntAct/BioGRID/HPRD) [PMID 10209036]; SYK (BioGRID/HPRD) [PMID 10209036]; TMBIM6 (IntAct/BioGRID) [PMID 32296183]; TMEM140 (IntAct/BioGRID) [PMID 32296183]; TSPAN33 (IntAct/BioGRID) [PMID 32296183]; UPK1B (IntAct/BioGRID) [PMID 32296183]; ZAP70 (BioGRID/HPRD) [PMID 10209036].